Organism: Homo sapiens
Source: Harmonizome dataset Sanger Dependency Map Cancer Cell Line Proteomics
Set type: cell line
Association: gene-cell line associations by differential expression of genes across cell lines
Measurement: protein expression by mass spectrometry

Higher abundance (99):
- ACADM (acyl-CoA dehydrogenase medium chain)
- ACTR2 (actin related protein 2)
- ACTR3 (actin related protein 3)
- AIP (AHR interacting HSP90 co-chaperone)
- AP2A2 (adaptor related protein complex 2 subunit alpha 2)
- APC2 (APC regulator of Wnt signaling pathway 2)
- ARHGEF1 (Rho guanine nucleotide exchange factor 1)
- ARPC2 (actin related protein 2/3 complex subunit 2)
- ARPC3 (actin related protein 2/3 complex subunit 3)
- BCL2 (BCL2 apoptosis regulator)
- BPNT1 (3'(2'), 5'-bisphosphate nucleotidase 1)
- CBLL1 (Cbl proto-oncogene like 1)
- CCDC124 (coiled-coil domain containing 124)
- CCDC7 (coiled-coil domain containing 7)
- CCDC73 (coiled-coil domain containing 73)
- CCT8 (chaperonin containing TCP1 subunit 8)
- CDH3 (cadherin 3)
- CDV3 (CDV3 homolog)
- CHURC1 (churchill domain containing 1)
- CIZ1 (CDKN1A interacting zinc finger protein 1)
- COBLL1 (cordon-bleu WH2 repeat protein like 1)
- COG2 (component of oligomeric golgi complex 2)
- COPD2
- CORO1A (coronin 1A)
- CPNE3 (copine 3)
- CSK (C-terminal Src kinase)
- DBNL (drebrin like)
- DCK (deoxycytidine kinase)
- DESI1 (desumoylating isopeptidase 1)
- DIS3 (DIS3 exosome endoribonuclease and 3'-5' exoribonuclease)
- DNAJC21 (DnaJ heat shock protein family (Hsp40) member C21)
- DUT (deoxyuridine triphosphatase)
- EIF1 (eukaryotic translation initiation factor 1)
- EIF2D (eukaryotic translation initiation factor 2D)
- EIF4H (eukaryotic translation initiation factor 4H)
- FAM107B (family with sequence similarity 107 member B)
- FKBP5 (FKBP prolyl isomerase 5)
- FUOM (fucose mutarotase)
- GABARAPL2 (GABA type A receptor associated protein like 2)
- GCHFR (GTP cyclohydrolase I feedback regulator)
- GHRH (growth hormone releasing hormone)
- GINS1 (GINS complex subunit 1)
- GLYCTK (glycerate kinase)
- GNB1L (G protein subunit beta 1 like)
- GRB2 (growth factor receptor bound protein 2)
- GRHPR (glyoxylate and hydroxypyruvate reductase)
- GRM5 (glutamate metabotropic receptor 5)
- HDDC2 (HD domain containing 2)
- HMCES (5-hydroxymethylcytosine binding, ES cell specific)
- HMGN1 (high mobility group nucleosome binding domain 1)
- HYPK (huntingtin interacting protein K)
- IDI1 (isopentenyl-diphosphate delta isomerase 1)
- IFT122 (intraflagellar transport 122)
- ISG15 (ISG15 ubiquitin like modifier)
- ITSN2 (intersectin 2)
- LAP3 (leucine aminopeptidase 3)
- LOC105376464
- LPXN (leupaxin)
- LSM8 (LSM8 homolog, U6 small nuclear RNA associated)
- LTA4H (leukotriene A4 hydrolase)
- ME1 (malic enzyme 1)
- MROH2B (maestro heat like repeat family member 2B)
- MTA3 (metastasis associated 1 family member 3)
- MTPN (myotrophin)
- MVD (mevalonate diphosphate decarboxylase)
- NPM3 (nucleophosmin/nucleoplasmin 3)
- NTF3 (neurotrophin 3)
- PDAP1 (PDGFA associated protein 1)
- PEX5 (peroxisomal biogenesis factor 5)
- POLE4 (DNA polymerase epsilon 4, accessory subunit)
- POLR1B (RNA polymerase I subunit B)
- PPP2R1B (protein phosphatase 2 scaffold subunit Abeta)
- RBBP4 (RB binding protein 4, chromatin remodeling factor)
- RFTN1 (raftlin, lipid raft linker 1)
- RIOK2 (RIO kinase 2)
- RNF126 (ring finger protein 126)
- RPAP3 (RNA polymerase II associated protein 3)
- SCAF1 (SR-related CTD associated factor 1)
- SERF2 (small EDRK-rich factor 2)
- SERPINB6 (serpin family B member 6)
- SERPINB9 (serpin family B member 9)
- SNAP23 (synaptosome associated protein 23)
- SNU13 (small nuclear ribonucleoprotein 13)
- SPDL1 (spindle apparatus coiled-coil protein 1)
- SRP14 (signal recognition particle 14)
- SRP9 (signal recognition particle 9)
- STK4 (serine/threonine kinase 4)
- STX7 (syntaxin 7)
- SWAP70 (switching B cell complex subunit SWAP70)
- SYK (spleen associated tyrosine kinase)
- TACC3 (transforming acidic coiled-coil containing protein 3)
- TBC1D4 (TBC1 domain family member 4)
- TFAP4 (transcription factor AP-4)
- TPD52 (tumor protein D52)
- UBE2O (ubiquitin conjugating enzyme E2 O)
- UBE2R2 (ubiquitin conjugating enzyme E2 R2)
- UCHL3 (ubiquitin C-terminal hydrolase L3)
- UVRAG (UV radiation resistance associated)
- VAMP8 (vesicle associated membrane protein 8)

Lower abundance (99):
ABCD3, ACOT8, ACP2, AHCTF1, ALDH3A2, ANKRD54, ANXA5, AP2A1, AP2B1, AP2S1, APMAP, ARHGAP35, BCS1L, CAPN7, CCDC9, CDC50A, CDK4, CEP131, CLCC1, CNPY4, DNAJC13, EARS2, ECD, ELL, ELOA,
FABP5P11, FMR1, GALNT2, GBF1, GNAI3, GNB3, GNS, GSTM3, GTF3C4, HECTD3, HEXB, HPDL, HSP90B1, KCTD5, KPNA6, LEO1, LMNA, MAPK9, MCU, MED10, MIOS, MISP, MTFR2, NFRKB, NME6,
NRBF2, NRP2, NSMCE1, NUCLEOLINP2, OVCA2, PARD6B, PELP1, PGRMC1, PNPLA6, PRPF38B, PTPN2, PXMP4, RAB23, RAD51C, RALY, RALYL, RAP2B, RBM12B, RCL1, RCN2, RDH14, RDX, SCRIB, SEC61G, SEL1L,
SERPINH1, SIM2, SLC19A1, SMCHD1, SOX21, SPATA16, SPIN1, SPTAN1, SPTBN1, SPTLC2, STRN4, STX8, TCF4, TCN1, TM7SF3, TM9SF2, TMED1, TOPBP1, TOR1AIP1, TRIM65, VPS36, WARS2, WDR44, ZDHHC13

Gene set: RL
Link: https://cellmodelpassports.sanger.ac.uk/passports/SIDM01089
